# intellectual developmental disorder, autosomal recessive 67

Organism: Homo sapiens
Source: GenCC gene-disease validity submissions

Genes (1):
- EIF3F (eukaryotic translation initiation factor 3 subunit F): moderate (autosomal recessive, Ambry Genetics); limited (unknown, Labcorp Genetics (formerly Invitae)) PMID:30409806; strong (autosomal recessive, G2P) PMID:30409806; strong (autosomal recessive, PanelApp Australia) PMID:30409806 PMID:33736665

Identifier: MONDO:0032662
